# guanyl-nucleotide exchange factor activity

Organism: Homo sapiens
Source: Gene Ontology annotations
Aspect: molecular function
Evidence codes: EXP inferred from experiment; IBA biological aspect of ancestor; IDA direct assay; IEA electronic annotation; IMP mutant phenotype; ISS sequence or structural similarity; NAS non-traceable author statement; TAS traceable author statement

Stimulates the exchange of GDP to GTP on a signaling GTPase, changing its conformation to its active form. Guanine nucleotide exchange factors (GEFs) act by stimulating the release of guanosine diphosphate (GDP) to allow binding of guanosine triphosphate (GTP), which is more abundant in the cell under normal cellular physiological conditions.

Genes annotated directly (148):
- EPS8L2 (EPS8 signaling adaptor L2): contributes to, IDA PMID:14565974
- TIAM2 (TIAM Rac1 associated GEF 2): enables, TAS PMID:10512681; TAS; IEA; IBA
- ARHGEF12 (Rho guanine nucleotide exchange factor 12): enables, IDA (has input RHOA; part of Rho-activating G protein-coupled receptor signaling pathway) PMID:11094164; TAS; IEA; IBA
- PSD (pleckstrin and Sec7 domain containing): enables, IDA PMID:23603394; IEA; IBA
- EGF (epidermal growth factor): enables, IDA PMID:20353436
- SPATA13 (spermatogenesis associated 13): enables, IMP PMID:17145773; IMP PMID:17599059; IDA PMID:19934221; TAS; 2 more
- RAB3GAP2 (RAB3 GTPase activating non-catalytic protein subunit 2): contributes to, IMP (has input RAB3GAP1; has input RAB18) PMID:24891604
- ARHGEF6 (Rac/Cdc42 guanine nucleotide exchange factor 6): enables, NAS PMID:11017088; TAS; IEA; IBA
- RIC8A (RIC8 guanine nucleotide exchange factor A): enables, ISS; IBA; IEA
- RCC1 (regulator of chromosome condensation 1): enables, IMP PMID:11336674; IDA PMID:1944575; TAS; IBA; 1 more
- DENND10 (DENN domain containing 10): enables, IDA PMID:30771381; IBA
- RASGRP4 (RAS guanyl releasing protein 4): enables, IDA PMID:11880369; IEA; IBA
- RAPGEF2 (Rap guanine nucleotide exchange factor 2): enables, IDA PMID:10608883; IDA PMID:10801446; IDA PMID:12391161; IDA PMID:16272156; 2 more
- ITSN1 (intersectin 1): enables, NAS PMID:9799604; TAS; IEA
- DENND1A (DENN domain containing 1A): enables, IDA PMID:20937701; IEA
- DENND2C (DENN domain containing 2C): enables, IDA PMID:20937701; IEA
- RIC8B (RIC8 guanine nucleotide exchange factor B): enables, ISS; IBA
- CYTH4 (cytohesin 4): enables, IDA PMID:10652308; IEA; IBA
- DENND1C (DENN domain containing 1C): enables, IDA PMID:20937701; IEA
- VAV1 (vav guanine nucleotide exchange factor 1): enables, EXP PMID:8990121; TAS; IEA; IBA
- DENND5B (DENN domain containing 5B): enables, IDA PMID:20937701; TAS; IEA; IBA
- RASGEF1A (RasGEF domain family member 1A): enables, IDA PMID:17121879; IDA PMID:19645719; IEA; IBA
- MADD (MAP kinase activating death domain): enables, IDA PMID:20937701; IMP PMID:9115275; TAS; IBA; 1 more
- HERC1 (HECT and RLD domain containing E3 ubiquitin protein ligase family member 1): enables, TAS PMID:8861955
- RCC1L (RCC1 like): enables, IDA PMID:28746876; IBA
- BCR (BCR activator of RhoGEF and GTPase): enables, IMP PMID:23940119; IDA PMID:7479768; TAS; IEA
- DOCK1 (dedicator of cytokinesis 1): enables, IDA PMID:12134158; TAS; IEA; IBA
- DENND3 (DENN domain containing 3): enables, IDA PMID:20937701; TAS; IBA; IEA
- PLCE1 (phospholipase C epsilon 1): enables, TAS PMID:11022047; IEA
- DENND2B (DENN domain containing 2B): enables, IDA PMID:20937701; IEA
- SH3BP5 (SH3 domain binding protein 5): enables, IDA (has input RAB11A) PMID:26506309; IDA PMID:30217979; IBA
- RAP1A (RAP1A, member of RAS oncogene family): enables, ISS; IEA
- ARFGEF2 (ARF guanine nucleotide exchange factor 2): enables, IDA PMID:10212200; TAS PMID:10212200; IDA PMID:15385626; IEA; 1 more
- EIF2B1 (eukaryotic translation initiation factor 2B subunit alpha): contributes to, IDA PMID:11323413; IBA | enables, IDA PMID:25858979; IDA PMID:27023709
- RANGRF (RAN guanine nucleotide release factor): enables, ISS; IBA; IEA
- SLC38A9 (solute carrier family 38 member 9): enables, IDA PMID:30181260
- DENND1B (DENN domain containing 1B): enables, IDA PMID:20937701; IEA
- DENND4B (DENN domain containing 4B): enables, IDA PMID:20937701; TAS; IBA; IEA
- PREX1 (phosphatidylinositol-3,4,5-trisphosphate dependent Rac exchange factor 1): enables, TAS PMID:12123595; TAS; IEA; IBA
- RIN3 (Ras and Rab interactor 3): enables, IMP PMID:21586568; IMP (has input RAB5A; occurs in mast cell) PMID:23185384; TAS; IEA; 1 more
- WDR41 (WD repeat domain 41): contributes to, IDA (has input RAB8A; has input RAB39B) PMID:27103069
- ARHGEF11 (Rho guanine nucleotide exchange factor 11): enables, TAS PMID:10026210; TAS; IEA; IBA
- MCF2L (MCF.2 cell line derived transforming sequence like): enables, IDA PMID:15157669; TAS; IEA; IBA
- FGD1 (FYVE, RhoGEF and PH domain containing 1): enables, IDA PMID:8969170; TAS; IEA; IBA
- RAB3GAP1 (RAB3 GTPase activating protein catalytic subunit 1): contributes to, IMP (has input RAB3GAP2; has input RAB18) PMID:24891604 | enables, IDA (has input RAB18) PMID:26063829; TAS
- HPS4 (HPS4 biogenesis of lysosomal organelles complex 3 subunit 2): contributes to, IDA PMID:23084991; IBA
- RAP1GDS1 (Rap1 GTPase-GDP dissociation stimulator 1): enables, IDA (has input RHOC) PMID:21242305; IDA (has input RHOA) PMID:21242305; IDA (has input RHOA) PMID:28630045; IDA (has input RHOA) PMID:30190425; 1 more
- RASGRF2 (Ras protein specific guanine nucleotide releasing factor 2): enables, IMP (occurs in blood vessel endothelial cell; part of response to endoplasmic reticulum stress) PMID:27856453; TAS; IEA; IBA
- FARP2 (FERM, ARH/RhoGEF and pleckstrin domain protein 2): enables, IDA PMID:12351724; IEA; ISS; IBA
- PREB (prolactin regulatory element binding): enables, IDA (has input SAR1B; has input SAR1A) PMID:32358066; TAS; IEA
- DENND2A (DENN domain containing 2A): enables, IDA PMID:20937701; TAS; IEA
- VAV2 (vav guanine nucleotide exchange factor 2): enables, EXP PMID:8990121; TAS; IEA; IBA
- RASGEF1B (RasGEF domain family member 1B): enables, IDA PMID:19645719; IEA; IBA
- RAB3IL1 (RAB3A interacting protein like 1): enables, IDA PMID:20937701; TAS; IEA; IBA
- EIF2B2 (eukaryotic translation initiation factor 2B subunit beta): contributes to, IDA PMID:11323413; IMP PMID:15054402; IBA | enables, IDA PMID:25858979; IDA PMID:27023709
- ARHGEF5 (Rho guanine nucleotide exchange factor 5): enables, IDA (has input CDC42; has input RAC1) PMID:15601624; TAS; IEA; IBA
- SBF1 (SET binding factor 1): enables, IDA PMID:20937701; TAS; IBA; IEA
- RGL2 (ral guanine nucleotide dissociation stimulator like 2): enables, NAS PMID:8976381; IEA
- LAMTOR3 (late endosomal/lysosomal adaptor, MAPK and MTOR activator 3): contributes to, IDA PMID:22980980; IDA (directly positively regulates GTP binding) PMID:29107538
- RANBP10 (RAN binding protein 10): enables, IBA; IEA
- ECT2 (epithelial cell transforming 2): enables, IDA PMID:15254234; IDA PMID:15545273; TAS; IEA; 1 more
- SH3BP5L (SH3 binding domain protein 5 like): enables, IDA PMID:30217979; IBA
- DENND4C (DENN domain containing 4C): enables, IDA PMID:20937701; TAS; IBA; IEA
- DENND2D (DENN domain containing 2D): enables, IDA PMID:20937701; IEA
- TIAM1 (TIAM Rac1 associated GEF 1): enables, TAS PMID:10835422; EXP PMID:15721239; IMP PMID:20361982; IDA (has input RAC1) PMID:23109420; 4 more
- PLEKHG4B (pleckstrin homology and RhoGEF domain containing G4B): enables, IDA PMID:32203420; IDA PMID:33310911; TAS; IEA; 1 more
- CYTH1 (cytohesin 1): enables, IDA PMID:10652308; TAS PMID:9050849; IEA; IBA
- RPGR (retinitis pigmentosa GTPase regulator): enables, IMP (has input RAB8A) PMID:20631154; ISS
- TRIO (trio Rho guanine nucleotide exchange factor): enables, TAS PMID:8643598; TAS; IEA; IBA
- RALGPS1 (Ral GEF with PH domain and SH3 binding motif 1): enables, IDA PMID:10747847; NAS PMID:10747847; IEA; IBA
- GAPVD1 (GTPase activating protein and VPS9 domains 1): enables, IMP PMID:16410077; TAS; IEA; IBA
- RIC1 (RIC1 partner of RAB6A GEF complex): enables, IDA PMID:23091056
- CCDC88C (coiled-coil and HOOK domain protein 88C): enables, IDA PMID:26126266
- RGP1 (RGP1 partner of RAB6A GEF complex): enables, IDA PMID:23091056
- HERC2 (HECT and RLD domain containing E3 ubiquitin protein ligase 2): enables, NAS PMID:9949213
- ARFGEF1 (ARF guanine nucleotide exchange factor 1): enables, IDA PMID:15644318; IEA; IBA
- RAPGEF5 (Rap guanine nucleotide exchange factor 5): enables, IDA PMID:10486569; TAS PMID:10934204; IEA; IBA
- DIS3 (DIS3 exosome endoribonuclease and 3'-5' exoribonuclease): enables, IDA PMID:9562621
- RABGEF1 (RAB guanine nucleotide exchange factor 1): enables, IDA (part of endosomal transport; part of regulation of GTPase activity; occurs in early endosome membrane; has input RAB5A; has input GTP(4-)) PMID:11452015; IDA PMID:20937701; IMP (has input RAB5A) PMID:23382462; IEA; 1 more
- IQSEC2 (IQ motif and Sec7 domain ArfGEF 2): enables, IMP PMID:26793055; IDA (has input ARF6) PMID:30842726; IEA; IBA
- ARHGEF1 (Rho guanine nucleotide exchange factor 1): enables, IDA PMID:8810315; TAS PMID:8810315; IDA (part of Rho-activating G protein-coupled receptor signaling pathway) PMID:9641916; TAS; 2 more
- C9orf72 (C9orf72-SMCR8 complex subunit): contributes to, IDA (has input RAB8A; has input RAB39B) PMID:27103069; IDA PMID:27103069; IDA PMID:27617292; IBA | enables, IDA PMID:37821429; IEA
- SOS1 (SOS Ras/Rac guanine nucleotide exchange factor 1): enables, EXP PMID:1371879; EXP PMID:16483568; EXP PMID:7731718; IDA PMID:8479536; 5 more
- LAMTOR4 (late endosomal/lysosomal adaptor, MAPK and MTOR activator 4): contributes to, IDA PMID:22980980; IDA (directly positively regulates GTP binding) PMID:29107538; IBA
- CCZ1 (CCZ1 vacuolar protein trafficking and biogenesis associated): enables, IDA PMID:23084991
- ARHGEF10 (Rho guanine nucleotide exchange factor 10): enables, IDA PMID:16896804; IDA PMID:19635168; IDA PMID:20042462; TAS; 2 more
- ARHGEF28 (Rho guanine nucleotide exchange factor 28): enables, EXP PMID:11058585; TAS; IEA; IBA
- SERGEF (secretion regulating guanine nucleotide exchange factor): enables, TAS PMID:10571079
- PLEKHG6 (pleckstrin homology and RhoGEF domain containing G6): enables, TAS; IEA
- LAMTOR2 (late endosomal/lysosomal adaptor, MAPK and MTOR activator 2): contributes to, IDA PMID:22980980; IDA (directly positively regulates GTP binding) PMID:29107538 | enables, IEA
- NET1 (neuroepithelial cell transforming 1): enables, TAS PMID:8649828; TAS; IEA
- ARHGEF2 (Rho/Rac guanine nucleotide exchange factor 2): enables, IDA PMID:9857026; TAS; IEA; IBA
- RAPGEFL1 (Rap guanine nucleotide exchange factor like 1): enables, TAS PMID:9582122; IEA; IBA
- ARHGEF15 (Rho guanine nucleotide exchange factor 15): enables, IDA PMID:12775584; IMP PMID:36929019; TAS; IEA; 2 more
- ANKRD27 (ankyrin repeat domain 27): enables, IDA PMID:16525121; TAS; IBA
- RIN2 (Ras and Rab interactor 2): enables, NAS PMID:11733506; IEA; IBA
- ARHGEF3 (Rho guanine nucleotide exchange factor 3): enables, TAS PMID:10873612; TAS; IEA
- RAPGEF4 (Rap guanine nucleotide exchange factor 4): enables, EXP PMID:15334074; EXP PMID:16076873; TAS PMID:9856955; IEA; 2 more
- MYCBP2 (MYC binding protein 2): enables, IDA PMID:26304119
- EPS8L1 (EPS8 signaling adaptor L1): contributes to, IDA PMID:14565974
- ARHGEF17 (Rho guanine nucleotide exchange factor 17): enables, IDA PMID:12071859; TAS; IEA; IBA
- AKAP13 (A-kinase anchoring protein 13): enables, IDA PMID:11546812; IDA PMID:25186459; TAS; IEA
- THG1L (tRNA-histidine guanylyltransferase 1 like): enables, IDA PMID:25008184
- EIF2B5 (eukaryotic translation initiation factor 2B subunit epsilon): contributes to, IDA PMID:11323413 | enables, IMP PMID:15054402; IDA PMID:25858979; IDA PMID:27023709; IEA; 2 more
- NGEF (neuronal guanine nucleotide exchange factor): enables, EXP PMID:15848799; TAS; IEA; IBA
- ARHGEF4 (Rho guanine nucleotide exchange factor 4): enables, IMP PMID:17599059; TAS; IEA; IBA
- DNMBP (dynamin binding protein): enables, IDA PMID:17015620; TAS; IEA; IBA
- EIF2B4 (eukaryotic translation initiation factor 2B subunit delta): contributes to, IDA PMID:11323413; IMP PMID:15054402 | enables, IDA PMID:25858979; IDA PMID:27023709; IEA
- RAB3IP (RAB3A interacting protein): enables, IDA PMID:20937701; TAS; IEA; IBA
- ARHGEF7 (Rho guanine nucleotide exchange factor 7): enables, EXP PMID:12695502; EXP PMID:17310244; IDA PMID:21048939; IEA; 1 more
- DOCK2 (dedicator of cytokinesis 2): enables, IDA PMID:10559471; IDA (has input RAC1) PMID:32651375; TAS; IEA; 1 more
- DENND6A (DENN domain containing 6A): enables, IDA PMID:22595670; TAS; IEA; IBA
- RAPGEF6 (Rap guanine nucleotide exchange factor 6): enables, IDA PMID:11524421; IEA; IBA
- MON1A (MON1 vesicular trafficking associated A): enables, IDA PMID:23084991
- RAPGEF3 (Rap guanine nucleotide exchange factor 3): enables, EXP PMID:15334074; EXP PMID:16076873; IMP PMID:21840392; TAS PMID:9853756; 2 more
- SMCR8 (SMCR8-C9orf72 complex subunit): contributes to, IDA (has input RAB8A; has input RAB39B) PMID:27103069; IDA PMID:27103069; IDA PMID:27617292
- RASGRF1 (Ras protein specific guanine nucleotide releasing factor 1): enables, TAS PMID:1379731; IMP (occurs in blood vessel endothelial cell; part of response to endoplasmic reticulum stress) PMID:27856453; TAS PMID:7684828; IEA; 1 more
- ALS2 (alsin Rho guanine nucleotide exchange factor ALS2): contributes to, IDA PMID:15247254 | enables, IDA PMID:12837691; IDA PMID:16049005; IEA; IBA
- ARHGEF16 (Rho guanine nucleotide exchange factor 16): enables, IDA PMID:20679435; IEA; IBA
- RASGRP2 (RAS guanyl releasing protein 2): enables, IDA PMID:24958846; TAS PMID:9789079; IEA; IBA
- ARHGEF18 (Rho/Rac guanine nucleotide exchange factor 18): enables, IDA PMID:14512443; IEA; IBA
- RAPGEF1 (Rap guanine nucleotide exchange factor 1): enables, IDA PMID:10548487; IMP PMID:21840392; TAS; IEA; 1 more
- FARP1 (FERM, ARH/RhoGEF and pleckstrin domain protein 1): enables, TAS PMID:9425278; IEA; ISS; IBA
- SBF2 (SET binding factor 2): enables, IDA PMID:20937701; TAS; IBA; IEA
- RABIF (RAB interacting factor): enables, NAS PMID:7619808; TAS PMID:9441742; IEA; IBA
- DENND6B (DENN domain containing 6B): enables, IDA PMID:22595670; TAS; IEA; IBA
- RASGRP1 (RAS guanyl releasing protein 1): enables, IMP (causally upstream of regulation of ERK1 and ERK2 cascade; causally upstream of positive regulation of GTPase activity) PMID:23908768; TAS PMID:9789079; TAS; IEA; 1 more
- LAMTOR5 (late endosomal/lysosomal adaptor, MAPK and MTOR activator 5): contributes to, IDA PMID:22980980; IDA (directly positively regulates GTP binding) PMID:29107538; IBA
- CYTH3 (cytohesin 3): enables, IDA PMID:23940353; IDA PMID:9707577; IEA; IBA
- KALRN (kalirin RhoGEF kinase): enables, EXP PMID:12546821; TAS PMID:9285789; TAS; IEA; 1 more
- DENND5A (DENN domain containing 5A): enables, IDA PMID:20937701; TAS; IEA; IBA
- RCBTB2 (RCC1 and BTB domain containing protein 2): enables, TAS PMID:9806834
- CCDC88A (coiled-coil and HOOK domain protein 88A): enables, IDA PMID:19211784; IDA PMID:23509302; IDA PMID:27864364
- ABR (ABR activator of RhoGEF and GTPase): enables, IDA PMID:7479768; TAS; IEA
- PLCD4 (phospholipase C delta 4): enables, IDA PMID:30194280
- PREX2 (phosphatidylinositol-3,4,5-trisphosphate dependent Rac exchange factor 2): enables, IDA PMID:15304343; TAS; IEA; IBA
- OBSCN (obscurin, cytoskeletal calmodulin and titin-interacting RhoGEF): enables, TAS; IEA
- EIF2B3 (eukaryotic translation initiation factor 2B subunit gamma): contributes to, IDA PMID:11323413; IMP PMID:15054402 | enables, IDA PMID:25858979; IDA PMID:27023709; IBA; IEA
- DENND4A (DENN domain containing 4A): enables, IDA PMID:20937701; TAS; IBA; IEA
- DOCK4 (dedicator of cytokinesis 4): enables, IDA PMID:16464467; IEA; IBA
- VAV3 (vav guanine nucleotide exchange factor 3): enables, EXP PMID:8990121; TAS; IEA; IBA
- LAMTOR1 (late endosomal/lysosomal adaptor, MAPK and MTOR activator 1): contributes to, IDA PMID:22980980; IDA (directly positively regulates GTP binding) PMID:29107538; IBA
- IQSEC1 (IQ motif and Sec7 domain ArfGEF 1): enables, IDA (part of regulation of focal adhesion assembly; occurs in endoplasmic reticulum-plasma membrane contact site) PMID:32234213; IEA; IBA
- RGL1 (ral guanine nucleotide dissociation stimulator like 1): enables, NAS PMID:10760592; IEA; IBA
- CYTH2 (cytohesin 2): enables, TAS PMID:9417041; IEA; ISS; IBA
- DOCK8 (dedicator of cytokinesis 8): enables, IDA (has input CDC42) PMID:28028151; TAS; IEA; IBA
- HPS1 (HPS1 biogenesis of lysosomal organelles complex 3 subunit 1): contributes to, IDA PMID:23084991; IBA
- EPS8L3 (EPS8 signaling adaptor L3): enables, IDA PMID:14565974

Genes annotated directly: enables, IEA; IBA (25):
ARFGEF3, ARHGEF26, ARHGEF37, ARHGEF38, DOCK6, DOCK7, FBXO8, IQSEC3, KNDC1, LOC107987545, MCF2L2, PCP2, PLEKHG2, PLEKHG7, PSD2, PSD3, PSD4, RALGDS, RALGPS2, RASGEF1C, RGL3, RGL4, RIN1, SOS2, VPS9D1

Genes annotated directly: enables, TAS; IEA; IBA (13):
DOCK3 GBF1 PLEKHG1 ARHGEF9 ARHGEF25 RASGRP3 ARHGEF10L ARHGEF19 ARHGEF40 MCF2 PLEKHG5 PLEKHG4 PLEKHG3

Genes annotated directly: enables, IEA (8):
ARHGEF33, ARHGEF39, BCAR3, ECT2L, GRIPAP1, ITSN2, SH2D3A, SH2D3C

Genes annotated directly: enables, TAS (11):
GNA13, SWAP70, DEF6, TBXA2R, GCGR, ARF4, RHOD, P2RY12, RHOU, RHOF, PTGIR

Genes annotated directly: contributes to, IBA (8):
- TRAPPC4 (trafficking protein particle complex subunit 4)
- TRAPPC10 (trafficking protein particle complex subunit 10)
- TRAPPC1 (trafficking protein particle complex subunit 1)
- TRAPPC9 (trafficking protein particle complex subunit 9)
- CCZ1B (CCZ1B vacuolar protein trafficking and biogenesis associated)
- TRAPPC3L (trafficking protein particle complex subunit 3L)
- TRAPPC3 (trafficking protein particle complex subunit 3)
- MON1B (MON1 vesicular trafficking associated B)

Genes annotated directly: enables, ISS (4):
NUCB1, NUCB2, TSFM, PLCG1

Genes annotated directly: enables, IBA (8):
ALS2CL DENND10P1 DEPTOR EEF1B2 EEF1D KIAA1755 MON2 SEC61B

Genes annotated directly: enables, IEA; ISS; IBA (6):
- DOCK11 (dedicator of cytokinesis 11)
- DOCK10 (dedicator of cytokinesis 10)
- DOCK5 (dedicator of cytokinesis 5)
- FGD6 (FYVE, RhoGEF and PH domain containing 6)
- RINL (Ras and Rab interactor like)
- DOCK9 (dedicator of cytokinesis 9)

Genes annotated directly: enables, TAS; IEA; ISS; IBA (4):
- FGD2 (FYVE, RhoGEF and PH domain containing 2)
- FGD3 (FYVE, RhoGEF and PH domain containing 3)
- FGD4 (FYVE, RhoGEF and PH domain containing 4)
- FGD5 (FYVE, RhoGEF and PH domain containing 5)

Shown not to apply (1):
- FRMD7 (FERM domain containing 7): enables, IBA

Complexes and other annotated entities (15):
- GTPase HRAS - Son of sevenless homolog 1 complex: enables, IDA PMID:1371879
- TRAPP II complex, TRAPPC2 variant: enables, NAS PMID:27066478
- RIC1-RGP1 guanyl-nucleotide exchange factor complex: enables, IDA PMID:23091056
- Ragulator complex: enables, IDA PMID:30181260
- MON1-CCZ1 guanyl-nucleotide exchange factor complex, MON1B variant: enables, IDA PMID:33144569
- TRAPP III complex, TRAPPC2B variant: enables, NAS PMID:27066478
- LIFT actin modulation complex: enables, NAS PMID:29467281
- C9orf72-SMCR8 complex: enables, IDA PMID:27617292
- TRAPP III complex, TRAPPC2 variant: enables, NAS PMID:27066478
- GTPase KRAS - Son of sevenless homolog 1 complex: enables, IDA PMID:39043660
- RAB3 GTPase-activating complex: enables, IDA PMID:24891604
- BLOC-3 complex: enables, IDA PMID:23084991
- DISP septin regulator complex: enables, NAS PMID:29467281
- Eukaryotic translation initiation factor 2B complex: enables, IDA PMID:29599213
- TRAPP II complex, TRAPPC2B variant: enables, NAS PMID:27066478

Identifier: GO:0005085
Synonyms: GDP-dissociation stimulator activity; GDS; GEF; guanyl-nucleotide release factor activity; guanyl-nucleotide releasing factor; Rho guanine nucleotide exchange factor
Parent terms: is a GTPase regulator activity
